Relations of Homo sapiens TASOR2 in curated interaction databases, through Pathway Commons

TASOR2 interacts with ADAR (BioGRID) [PMID 32433965]; AIRIM (IntAct/BioGRID) [PMID 32296183]; ARL4D (BioGRID) [PMID 35844135]; ARMC7 (IntAct/BioGRID) [PMID 32296183]; ASF1A (BioGRID) [PMID 34079125]; ATF2 (BIND) [PMID 15546613]; ATRIP (IntAct/BioGRID) [PMID 25416956]; CARD9 (IntAct/BioGRID) [PMID 25416956, 32296183]; CCDC33 (BioGRID) [PMID 32296183]; CCDC85B (IntAct/BioGRID) [PMID 16189514]; CCNF (BioGRID) [PMID 33729478]; CCNG2 (BioGRID) [PMID 25416956]; CFAP206 (IntAct/BioGRID) [PMID 32296183]; COX5B (IntAct/BioGRID) [PMID 21516116, 32296183]; CRK (IntAct/BioGRID) [PMID 35044719]; CTNNA3 (IntAct/BioGRID) [PMID 32296183]; CTNNB1 (BIND) [PMID 15592430, 15829968]; CUL3 (IntAct/BioGRID) [PMID 21145461]; CUL9 (BioGRID) [PMID 31343991]; DAXX (BioGRID) [PMID 33961781]; DHX40 (BioGRID) [PMID 34079125]; DMWD (IntAct) [PMID 32814053]; DUSP16 (BioGRID) [PMID 33961781]; E2F1 (BIND) [PMID 10766737, 11799067]; E2F3 (BIND) [PMID 10766737].
TASOR2 interacts with E2F4 (BIND/BioGRID) [PMID 10766737, 11799067, 15525513, 15782160, 35253629]; ERH (IntAct/BioGRID) [PMID 20360068, 21516116, 25416956, 32296183, 33961781]; ESR2 (BioGRID) [PMID 29509190]; FBF1 (IntAct/BioGRID) [PMID 25416956]; FOXO1 (BioGRID) [PMID 36964488]; FXR1 (IntAct/BioGRID) [PMID 21653829]; GATA4 (BioGRID) [PMID 35182466]; GFAP (IntAct) [PMID 32814053]; GOLGB1 (IntAct/BioGRID) [PMID 30021884]; GPRASP3 (IntAct/BioGRID) [PMID 32296183]; GPSM1 (IntAct/BioGRID) [PMID 32296183]; GRN (IntAct) [PMID 32814053]; H1-5 (IntAct/BioGRID) [PMID 30021884]; HGS (BioGRID) [PMID 26871637]; HNRNPL (BioGRID) [PMID 28611215]; HNRNPLL (IntAct/BioGRID) [PMID 28514442, 33961781]; HSF2BP (IntAct/BioGRID) [PMID 32296183]; HSPB1 (IntAct) [PMID 32814053]; HSPD1 (IntAct/BioGRID) [PMID 30021884]; HTRA2 (IntAct) [PMID 32814053]; HTT (IntAct) [PMID 32814053]; IRF2 (IntAct/BioGRID) [PMID 28514442, 33961781]; JPH3 (IntAct) [PMID 32814053]; JUN (BIND) [PMID 15546613, 16007074]; KAT5 (BIND) [PMID 15829968].
TASOR2 interacts with KCTD9 (IntAct/BioGRID) [PMID 25416956, 32296183]; KIF1B (IntAct) [PMID 32814053]; KIFC3 (IntAct/BioGRID) [PMID 32296183]; KLHL40 (IntAct/BioGRID) [PMID 25416956, 32296183]; L3MBTL1 (IntAct/BioGRID) [PMID 28514442, 33961781]; LDOC1 (IntAct/BioGRID) [PMID 16189514, 25416956]; LMO1 (IntAct/BioGRID) [PMID 25416956]; LONRF1 (IntAct/BioGRID) [PMID 32296183]; MBD2 (BIND) [PMID 14633992]; MBD3 (BIND) [PMID 14633992]; MDFI (IntAct/BioGRID) [PMID 32296183]; MEOX2 (BioGRID) [PMID 32296183]; MFAP4 (BioGRID) [PMID 33961781]; MID2 (IntAct/BioGRID) [PMID 32296183]; MKRN3 (IntAct/BioGRID) [PMID 32296183]; MLH1 (IntAct/BioGRID) [PMID 25910212, 32296183]; MORN3 (IntAct/BioGRID) [PMID 25416956]; MPHOSPH8 (IntAct/BioGRID) [PMID 26496610]; NCAPH2 (IntAct/BioGRID) [PMID 28514442, 33961781]; NEFL (IntAct) [PMID 32814053]; NEK6 (IntAct/BioGRID) [PMID 25416956, 29892012, 32296183]; NFX1 (BioGRID) [PMID 17267499]; NRF1 (BIND) [PMID 15525513]; NUP43 (BioGRID) [PMID 37689310]; OBSL1 (BioGRID) [PMID 31343991].
TASOR2 interacts with PACRGL (IntAct/BioGRID) [PMID 32296183]; PIH1D2 (IntAct/BioGRID) [PMID 32296183]; PIK3R3 (IntAct/BioGRID) [PMID 32296183]; PNMA1 (IntAct/BioGRID) [PMID 32296183]; POLR1C (IntAct/BioGRID) [PMID 25416956]; PPP1R16B (IntAct/BioGRID) [PMID 25416956]; PRKAB2 (IntAct/BioGRID) [PMID 24722188, 25416956]; PRKAR1B (IntAct/BioGRID) [PMID 32296183]; PRKN (BioGRID) [PMID 35256949]; PRMT1 (BioGRID) [PMID 34728620]; PRPS1 (IntAct) [PMID 32814053]; RBL2 (BIND) [PMID 15525513]; RFC5 (IntAct/BioGRID) [PMID 32296183]; RNF11 (IntAct) [PMID 32814053]; RUVBL2 (BIND) [PMID 15829968]; SCAMP1 (IntAct/BioGRID) [PMID 25416956]; SERPINB13 (BIND) [PMID 15829968]; SERTAD3 (IntAct/BioGRID) [PMID 32296183]; SIN3B (BioGRID) [PMID 33961781]; SIRT6 (IntAct/BioGRID) [PMID 28514442]; SIRT7 (BioGRID) [PMID 22586326]; SMARCB1 (IntAct/BioGRID) [PMID 27229929]; SMC5 (IntAct) [PMID 36373674]; SNRNP40 (BioGRID) [PMID 37689310]; SPRED1 (IntAct) [PMID 32814053].
TASOR2 interacts with STAT3 (IntAct/BioGRID) [PMID 25814554]; SUZ12 (BioGRID) [PMID 27634302]; TAF1 (BIND) [PMID 15988478]; TARDBP (IntAct) [PMID 32814053]; TERF2IP (BioGRID) [PMID 34079125]; THRAP3 (BioGRID) [PMID 33961781]; TIPARP (BioGRID) [PMID 35439318]; TP63 (BIND) [PMID 15944736]; TRIM23 (IntAct/BioGRID) [PMID 25416956]; TRIM42 (IntAct/BioGRID) [PMID 25416956]; TRIM67 (BioGRID) [PMID 36215168]; TRIM73 (BioGRID) [PMID 32296183]; TRIM74 (IntAct) [PMID 32296183]; TSEN15 (IntAct/BioGRID) [PMID 32296183]; TSGA10IP (BioGRID) [PMID 33961781]; USHBP1 (IntAct/BioGRID) [PMID 32296183]; VIRMA (BioGRID) [PMID 29507755]; YPEL3 (BioGRID) [PMID 32296183]; ZNF200 (IntAct/BioGRID) [PMID 26186194, 28514442, 33961781]; ZNF597 (IntAct/BioGRID) [PMID 26186194, 28514442, 33961781]; ZNF76 (IntAct/BioGRID) [PMID 32296183]; ZRANB1 (BioGRID) [PMID 35944360].